# abnormal internal auditory canal morphology

Organism: Mus musculus (genes given as human orthologs)
Source: Harmonizome dataset MPO Gene-Phenotype Associations
Set type: phenotype
Association: gene-phenotype associations from phenotyping studies of knockout mice
Measurement: association by various assays depending on phenotype

any structural anomaly in the canal beginning at the opening of the internal acoustic meatus in the posterior cranial fossa, passing laterally through the petrous portion of the temporal bone to end at the fundus, where a thin plate of bone separates it from the vestibule; it gives passage to the facial and vestibulocochlear nerves together with the labyrinthine artery and veins (Mammalian Phenotype Ontology, MP_0004286)

Genes (1):
- POU3F4 (POU class 3 homeobox 4)

Link: http://www.informatics.jax.org/searches/Phat.cgi?id=MP:0004286
